Organism: Danio rerio
Source: Gene Ontology annotations
Aspect: biological process
Evidence codes: IGI genetic interaction; IMP mutant phenotype

Genes annotated directly (2):
- eve1 (even-skipped-like1): acts upstream of or within, IGI with ZFIN:ZDB-MRPHLNO-050509-4, ZFIN:ZDB-MRPHLNO-050509-5, ZFIN:ZDB-MRPHLNO-110111-1 PMID:20950598; IGI with ZFIN:ZDB-MRPHLNO-050509-4, ZFIN:ZDB-MRPHLNO-050509-6, ZFIN:ZDB-MRPHLNO-110111-1 PMID:20950598; IGI with ZFIN:ZDB-MRPHLNO-050509-5, ZFIN:ZDB-MRPHLNO-050509-6, ZFIN:ZDB-MRPHLNO-110111-1 PMID:20950598; IGI with ZFIN:ZDB-MRPHLNO-050509-6, ZFIN:ZDB-MRPHLNO-110111-1 PMID:20950598; 1 more
- churc1 (churchill domain containing 1): acts upstream of or within, IMP PMID:17980025

Further genes annotated to more specific terms (3):
klf2a, notch1a, vsx1

GO term: regulation of mesodermal cell fate specification
Any process that modulates the frequency, rate or extent of mesoderm cell fate specification.
Identifier: GO:0042661
Parent terms: is a regulation of cell fate specification; is a regulation of mesodermal cell differentiation; is a regulation of animal organ morphogenesis
Regulates: regulates mesodermal cell fate specification
Child terms with annotated genes: negative regulation of mesodermal cell fate specification (2); regulation of axial mesodermal cell fate specification (1); positive regulation of mesodermal cell fate specification (1)
